Organism: Homo sapiens
Source: Harmonizome dataset GO Biological Process Annotations
Set type: biological process
Association: gene-biological process associations from curated gene annotations
Measurement: association by literature curation

Genes (8):
SYK, TICAM1, LBP, PRKCE, CX3CR1, SBNO2, TLR3, TYROBP

Gene list: macrophage activation involved in immune response
A change in morphology and behavior of a macrophage resulting from exposure to a cytokine, chemokine, cellular ligand, or soluble factor, leading to the initiation or perpetuation of an immune response. (Gene Ontology, GO_0002281)
Link: http://amigo.geneontology.org/amigo/term/GO:0002281
